Organism: Danio rerio
Source: ZFIN single-gene phenotypes, by affected structure or process
Aspect: zebrafish anatomy

Genes whose perturbation gives this phenotype (1):
- dcc (DCC netrin 1 receptor): (commissural neuron axon guidance decreased occurrence) dcc<tm272b/tm272b>; j1229aGt (TL) ZDB-PUB-190620-11; (cell body position) dcc<tm272b/tm272b>; j1229aGt (TL) ZDB-PUB-190620-11

Phenotype: MiD3cl
Hindbrain interneuron, part of rhombomere 6, with one caudal-lateral neuron in each hemi-rhombomere.  The fibers pass through the lateral longitudinal fasciculus.
Identifier: ZFA:0005195
Synonyms: middle dorsal 3 contralateral llf interneuron 
Parent terms: is a hindbrain interneuron; is a reticulospinal neuron; part of rhombomere 6
